SPIN2A (Homo sapiens): relations recorded in curated interaction databases

SPIN2A interacts with CDY2A (BioGRID) [PMID 33961781]; CDY2B (BioGRID) [PMID 33961781]; CHMP4C (BioGRID) [PMID 31586073]; CIAO2B (BioGRID) [PMID 23891004]; CUL7 (BioGRID) [PMID 31343991]; EIF4A3 (BioGRID) [PMID 23084401]; MAGOH (BioGRID) [PMID 23084401]; NR3C1 (BioGRID) [PMID 27803151]; PRDM7 (IntAct/BioGRID) [PMID 24981860]; PRKACG (BioGRID) [PMID 33961781]; RBM39 (BioGRID) [PMID 28302793]; RPL10 (BioGRID) [PMID 26496610]; RPS27A (BioGRID) [PMID 33961781]; SIPA1L3 (BioGRID) [PMID 33961781]; UBA52 (BioGRID) [PMID 33961781]; UBB (BioGRID) [PMID 33961781]; UBC (BioGRID) [PMID 33961781].